PMC7358705-Table 2.Xlsx-Q 0 05 up-Unnamed 14
Homo sapiens, Enrichr library Rummagene signatures

Study: PMC7358705
Set type: gene sets mined from supplementary tables of open-access papers
Resource: https://rummagene.com/

Labelled up (39):
ANGPT2, ANKRD1, APOC3, ARRDC2, CLEC4E, CTSE, EGLN3, F10, FKBP5, GYPA, GYPB, GYPE, H2AC4, H2AC8, HDDC3, HIF3A, KLK1, LMOD2, MID1, MRGPRG, MSS51, MYH2, MYH6, MYH7, MYL2,
MYOZ2, NR1I3, NTS, PADI2, PPBP, RBM46, RBP7, SLC25A48, SLC4A1, SLC9A3, SLN, TNNI1, TNNT1, TREML4
